Disease: Bryant-Li-Bhoj neurodevelopmental syndrome 2
Species: Xenopus tropicalis
Database: Alliance of Genome Resources disease annotations
Description: A Bryant-Li-Bhoj neurodevelopmental syndrome that is characterized predominantly by moderate to severe global developmental delay with impaired intellectual development, poor or absent speech, and delayed motor milestones nd that has material basis in heterozygous mutation in the H3F3B gene on chromosome 17q25.
Identifier: DOID:0051012
Synonyms: BRYLIB2
Parent terms: is a Bryant-Li-Bhoj neurodevelopmental syndrome
Evidence codes: IEA electronic annotation

Associated genes (1):
- h3-3b (H3.3 histone B): implicated via orthology, IEA based on H3-3B (Hsa)
